# carpal tunnel syndrome

Organism: Homo sapiens
Source: GenCC gene-disease validity submissions

Genes (1):
- FBN2 (fibrillin 2): limited (autosomal dominant, Franklin by Genoox) PMID:32900841

Identifier: MONDO:0007275
